Organism: Schizosaccharomyces pombe
Source: PomBase single-locus phenotype annotations

Genes whose perturbation gives this phenotype (2):
- nbs1 (Mre11 complex BRCT domain subunit Nbs1): nbs1-K522A (amino_acid_mutation, Not assayed or wild type, Co-immunoprecipitation experiment) PMID:23080121
- mre11 (Mre11 nuclease): mre11-W248R (amino_acid_mutation, Not assayed or wild type, Co-immunoprecipitation experiment) PMID:23080121

Phenotype: decreased Mre11 complex assembly
A cellular process phenotype observed in the vegetative growth phase of the life cycle in which the occurrence of Mre11 complex assembly is decreased.
Identifier: FYPO:0000218
Synonyms: decreased Mre11 complex assembly during vegetative growth; MRN complex formation, reduced; reduced Mre11 complex assembly
Parent terms: is a abnormal protein-containing complex assembly
